Set: irregularly shaped pupil
Species: Mus musculus (genes given as human orthologs)
Database: Harmonizome dataset MPO Gene-Phenotype Associations
Description: shape defects in the aperture of the iris through which light rays enter the eye, usually circular (Mammalian Phenotype Ontology, MP_0001319)
Link: http://www.informatics.jax.org/searches/Phat.cgi?id=MP:0001319
Set type: phenotype
Association: gene-phenotype associations from phenotyping studies of knockout mice
Measurement: association by various assays depending on phenotype

Genes (9):
BMP4, GJA1, FOXC1, COL4A1, PITX2, FLNA, PAX6, JAG1, LMX1B
